Organism: Homo sapiens
Source: DrugCentral

Targets (19):
- HTR2A (5-hydroxytryptamine receptor 2A): pKi 6.119; gpcr
- CHRM3 (cholinergic receptor muscarinic 3): pKi 6.575; gpcr
- ADRA2B (adrenoceptor alpha 2B): pKi 6.079; gpcr
- CHRM5 (cholinergic receptor muscarinic 5): pKi 5.571; gpcr
- AOX1 (aldehyde oxidase 1): pIC50 5.481; enzyme
- PRNP (prion protein (Kanno blood group)): pEC50 6.52; surface antigen
- ADRA2A (adrenoceptor alpha 2A): pKi 6.068; gpcr
- ACHE (acetylcholinesterase (Yt blood group)): pIC50 5.574; enzyme
- SCN2A (sodium voltage-gated channel alpha subunit 2): pIC50 5.48; ion channel
- HRH2 (histamine receptor H2): pKi 5.459; gpcr
- DRD3 (dopamine receptor D3): pKi 6.349; gpcr
- SCN1A (sodium voltage-gated channel alpha subunit 1): pIC50 5.48; ion channel
- SCN3A (sodium voltage-gated channel alpha subunit 3): pIC50 5.48; ion channel
- CHRM2 (cholinergic receptor muscarinic 2): pKi 6.465; gpcr
- ADRA2C (adrenoceptor alpha 2C): pKi 6.252; gpcr
- ADRA1D (adrenoceptor alpha 1D): pKi 5.994; gpcr
- CHRM1 (cholinergic receptor muscarinic 1): pKi 6.445; gpcr
- SLC6A2 (solute carrier family 6 member 2): pKi 5.542; transporter
- CHRM4 (cholinergic receptor muscarinic 4): pKi 6.558; gpcr

Compound: mepacrine
